DRAP1 (Homo sapiens): relations recorded in curated interaction databases

DRAP1 interacts with ADAMTS6 (BIND) [PMID 15893730]; APC (BIND) [PMID 15893730]; APP (BioGRID) [PMID 21832049]; ARHGEF10L (IntAct/HPRD) [PMID 16169070]; ARPC1B (BioGRID) [PMID 36380368]; BMI1 (IntAct) [PMID 34316702]; BNIP1 (BIND) [PMID 15893730]; BRCC3 (BioGRID) [PMID 35831314]; BRD8 (BIND) [PMID 15893730]; BTF3 (BioGRID) [PMID 33644029]; C19orf33 (BioGRID) [PMID 35831314]; C1QTNF2 (BIND) [PMID 15893730]; CAMK2A (BIND) [PMID 15893730]; CCNB1 (BIND) [PMID 15893730]; CCNO (BIND) [PMID 15893730]; CDK7 (BIND) [PMID 15893730]; CDKN2C (IntAct/BioGRID/HPRD) [PMID 16169070]; CSF2 (BIND) [PMID 15893730]; DNAJB11 (IntAct/BioGRID) [PMID 21900206]; DR1 (BIND/IntAct/BioGRID) [PMID 8608938, 8972183, 11461703, 15574413, 18692475, 18838386 and 9 more]; DUSP1 (BIND) [PMID 15893730]; EGR1 (BIND) [PMID 15893730]; ERCC8 (BIND) [PMID 15893730]; FBXO7 (BioGRID) [PMID 27503909]; FEZ1 (BioGRID/HPRD) [PMID 16484223].
DRAP1 interacts with FEZ2 (BioGRID) [PMID 16484223]; FGF1 (BIND) [PMID 15893730]; FGFR4 (BIND) [PMID 15893730]; FMR1 (IntAct) [PMID 31413325]; FOXD1 (BIND) [PMID 15893730]; FOXD3 (IntAct/BioGRID) [PMID 25609649]; FOXH1 (BioGRID/HPRD) [PMID 12471260]; FOXK2 (IntAct/BioGRID) [PMID 25609649]; FST (BIND) [PMID 15893730]; GALNT10 (BIND) [PMID 15893730]; GLRX (BIND) [PMID 15893730]; GTF2B (IntAct/BioGRID) [PMID 25416956, 32296183]; GTF2E1 (BioGRID) [PMID 35831314]; GTF2F1 (BioGRID) [PMID 35831314]; H2BC15 (IntAct/BioGRID) [PMID 30021884]; H2BC21 (IntAct/BioGRID) [PMID 30021884]; HAVCR1 (BIND) [PMID 15893730]; HDAC3 (BIND) [PMID 15893730]; HSPBP1 (BioGRID) [PMID 22863883]; IL3 (BIND) [PMID 15893730]; IL4 (BIND) [PMID 15893730]; IL5 (BIND) [PMID 15893730]; IL9 (BIND) [PMID 15893730]; IRF1 (BIND) [PMID 15893730]; LMO2 (IntAct/BioGRID) [PMID 21516116, 25416956, 32296183].
DRAP1 interacts with LNX1 (IntAct/BioGRID) [PMID 32296183]; LNX2 (IntAct/BioGRID) [PMID 27107012]; MAP3K1 (BIND) [PMID 15893730]; MCRS1 (IntAct/BioGRID) [PMID 32296183]; MED17 (BioGRID) [PMID 33961781]; MORF4L1 (IntAct/BioGRID) [PMID 32296183]; MRPS11 (IntAct/BioGRID) [PMID 28514442]; MSX2 (BIND) [PMID 15893730]; NCK2 (IntAct/BioGRID) [PMID 25416956]; NFYB (IntAct/BioGRID) [PMID 16189514, 25416956]; NPM1 (BIND) [PMID 15893730]; NUCKS1 (BioGRID) [PMID 35831314]; P4HA2 (BIND) [PMID 15893730]; PCDHGA7 (BIND) [PMID 15893730]; PDLIM4 (BIND) [PMID 15893730]; PICK1 (IntAct/BioGRID) [PMID 32296183]; PIK3R3 (IntAct/BioGRID/HPRD) [PMID 16189514, 31515488, 32296183]; PLEKHF2 (IntAct/BioGRID) [PMID 21516116]; POLE3 (IntAct/BioGRID/HPRD) [PMID 16189514, 25416956, 32296183, 33961781]; POLR2A (BioGRID) [PMID 35831314]; POU4F3 (BIND) [PMID 15893730]; PPP4R2 (BioGRID) [PMID 35831314]; PRKCSH (BioGRID) [PMID 35831314]; RAD23B (BioGRID) [PMID 22863883]; RAD50 (BIND) [PMID 15893730].
DRAP1 interacts with RBM25 (BioGRID) [PMID 35831314]; RECQL4 (BioGRID) [PMID 29229926]; RHOBTB3 (BIND) [PMID 15893730]; RPL9 (IntAct/BioGRID) [PMID 32296183]; RPL9P7 (IntAct/BioGRID) [PMID 32296183]; RPL9P8 (IntAct/BioGRID) [PMID 32296183]; SDCBP (IntAct/BioGRID) [PMID 27107012, 32296183]; SLC22A4 (BIND) [PMID 15893730]; SLC22A5 (BIND) [PMID 15893730]; SMAD2 (IntAct) [PMID 20195357]; SMARCA2 (BioGRID) [PMID 35831314]; SMARCB1 (BioGRID) [PMID 35831314]; SMARCC1 (BioGRID) [PMID 35831314]; SMARCC2 (BioGRID) [PMID 35831314]; SNRNP70 (BioGRID) [PMID 35831314]; SRPK2 (IntAct/BioGRID) [PMID 23602568]; SUMO3 (BioGRID) [PMID 22863883]; TAF7 (BIND) [PMID 15893730]; TAF9 (IntAct/BioGRID) [PMID 16189514, 16713569, 21516116, 25416956, 32296183]; TAF9B (IntAct/BioGRID/HPRD) [PMID 16189514, 25416956, 32296183]; TBP (BIND/BioGRID) [PMID 11461703, 15574413, 18838386, 35271311]; TCF7 (BIND) [PMID 15893730]; TK1 (IntAct/BioGRID/HPRD) [PMID 16169070]; TNFRSF14 (IntAct/BioGRID) [PMID 21900206]; TPD52L2 (BioGRID) [PMID 22863883].
DRAP1 interacts with TRIM67 (BioGRID) [PMID 36215168]; TTF2 (BIND/IntAct/BioGRID/HPRD) [PMID 12927788]; ZEB1 (BioGRID/HPRD) [PMID 9418848]; ZNF366 (BIND) [PMID 15893730]; ZRANB1 (BioGRID) [PMID 35944360].
DRAP1 is in a complex with CCNC (CORUM) [PMID 9710619]; CDK8 (CORUM) [PMID 9710619]; DR1 (IntAct) [PMID 11461703, 14681455, 32238450]; GTF2B (CORUM) [PMID 9710619]; GTF2E1 (CORUM) [PMID 9710619]; GTF2F1 (CORUM) [PMID 9710619]; GTF2H1 (CORUM) [PMID 9710619]; MED21 (CORUM) [PMID 9710619]; PCSK4 (CORUM) [PMID 9710619]; POLR2A (CORUM) [PMID 9710619]; SMARCA2 (CORUM) [PMID 9710619]; SMARCB1 (CORUM) [PMID 9710619]; SMARCC1 (CORUM) [PMID 9710619]; SMARCC2 (CORUM) [PMID 9710619]; SMARCD1 (CORUM) [PMID 9710619]; TBP (CORUM) [PMID 9710619].